# PMC9338292-41467 2022 32098 MOESM7 ESM.xlsx-AFF4 Up-Supplementary Data4 Genes Differentially Expressed With AFF1 Or AFF4 Knockdown

Organism: Homo sapiens
Source: Enrichr library Rummagene signatures
Set type: gene sets mined from supplementary tables of open-access papers
Resource: https://rummagene.com/

Labelled up (466):
ABCA12, ABCD1, ABTB2, ACER2, ACTA2, ACVR2B, ACYP2, ADAM19, ADAM23, ADAMTS13, ADAMTS7, ADCY1, ADGRG1, ADGRL3, ADHFE1, ADPRHL1, AKR1C1, AKR1C2, AKR1C3, AKR1C4, ANK1, ANKRD29, ANKUB1, AP1S1, APOE,
ARID3A, ARRDC4, ARVCF, ASPRV1, ASTN2, ATOSB, ATP5MG, ATP5MGL, ATP6V1B2, ATXN1, ATXN7L3B, B3GAT3, BACH2, BBC3, BEST1, BMF, BMP1, BRI3, BTG2, C1QTNF1, CACFD1, CACNA2D4, CALCOCO1, CALML3, CALML5,
CAPN12, CASTOR1, CBARP, CCDC157, CDH2, CDIP1, CDKN1A, CDKN1B, CDKN2A, CDKN2B, CEL, CEMIP, CEP19, CES2, CFAP410, CFAP68, CHD7, CHST2, CITED4, CMKLR2, CNFN, CNIH3, COL4A5, COL5A1, COL5A2,
COMMD6, COMMD9, COQ8A, CORO6, CPE, CPQ, CREBRF, CRLF1, CRTC1, CSMD2, CSNK1G1, CST3, CTF1, CTSD, CTSF, CTSH, CYB5D2, CYBA, CYSRT1, DACT1, DAPK1, DBNDD1, DCAKD, DCUN1D3, DENND6B,
DET1, DHRS3, DISP2, DIXDC1, DMPK, DNAAF19, DNAAF9, DNAH1, DNAI3, DNAJB2, DNASE1, DOCK8, DPP4, DPYSL4, DTNA, DTX3, DUOX2, DUSP22, DUSP8, DYRK1B, EDA2R, EDDM13, EDIL3, ELFN2, EME2,
ENDOV, ENTPD7, EPHA4, EPHB2, EPPK1, EVA1B, F8, FAM13B, FAM13C, FAM222B, FAM43A, FANK1, FAP, FAXDC2, FBXL2, FBXL8, FBXO10, FBXO32, FBXW7, FER1L6, FGD3, FILIP1L, FNIP2, FTH1, FTL,
FUCA1, GAA, GABARAPL1, GABARAPL3, GAMT, GARIN5A, GASK1B, GDF15, GDNF, GDPD1, GLIPR1, GLMP, GNPTG, GPC4, GPNMB, GPR143, GPR157, GPR68, GPX3, GRN, GSN, GSTM3, GSTT1, H1-2, H2AC4,
H2AC8, H2BC13, H2BC5, HABP4, HBP1, HEXA, HIC1, HIC2, HINFP, HMGA2, HMOX1, HNMT, HOXC11, HOXC13, HSPB8, ID1, IDUA, IER5L, IFITM10, IGFBP2, IGFBP4, IL6R, INAFM2, ING4, INKA2,
INPP5D, IRF1, ISCU, ISYNA1, ITM2A, IVL, JARID2, KANK3, KANK4, KCNMA1, KCNMB4, KCTD21, KDM4B, KHDRBS3, KIAA0319L, KIF26B, KLHDC8B, KRTDAP, LBH, LCE3A, LCE3B, LCE3C, LCE3D, LCE3E, LGALS7,
LGALS7B, LGI3, LGR6, LIMK1, LIMK2, LMBR1L, LMF1, LPXN, LRP1, LRRC56, LYNX1, LYNX1-SLURP2, LYRM9, MAF, MAFB, MAML3, MAP3K10, MAPRE3, MARCKSL1, MATCAP1, MCF2, MCHR1, MCOLN1, MCTP1, MFGE8,
MIDN, MIMS2, MMP2, MMP28, MMP3, MN1, MORN4, MXD1, MXD4, NABP1, NADSYN1, NATD1, NCKAP5, NDUFA2, NEFL, NES, NHLRC1, NKAPL, NLRP1, NME5, NME7, NOL4L, NOP53, NPBWR1, NPEPPS,
NR4A2, NR6A1, NREP, NTN4, NUPR1, NYNRIN, OCA2, OSCP1, OTUB2, OXLD1, P2RY2, PAPLN, PAPPA, PBX1, PBXIP1, PCSK1N, PDK2, PEX11G, PFDN5, PGF, PGPEP1, PHLDB3, PHPT1, PIK3IP1, PINLYP,
PLA2G4C, PLA2G6, PLCD3, PLD1, PLEKHF1, PLEKHG1, PLIN4, PLLP, PLPP3, PMEPA1, PODNL1, PODXL, PODXL2, PORCN, POSTN, POU3F1, PPP2R2B, PRKAA2, PSAP, PTCHD4, PTPRK, PTPRM, PTRHD1, PWWP3B, QPCT,
RAC2, RAMP1, RASSF10, REEP6, RGS12, RNF128, RNF44, RPL11, RPL13A, RPL18A, RPL21, RPL23A, RPL27, RPL27A, RPL28, RPL37, RPS10, RPS15A, RPS19, RPS20, RPS24, RPS27, RPS27L, RPS28, RPS29,
SATB1, SBK1, SBSN, SCN2A, SEC31B, SECISBP2, SELENOP, SERPINE2, SESN1, SESN2, SFRP1, SFXN5, SHC4, SIGLEC15, SIPA1L2, SLC22A23, SLC22A3, SLC35D2, SLC35E2A, SLC35E2B, SLC44A5, SLITRK6, SMPDL3B, SNCG, SNN,
SOCS1, SOX4, SP140, SP140L, SPATA7, SPINK5, SPNS1, SPOCK1, SPRR3, SPRY1, SPTB, SRPX2, ST8SIA1, STAT4, STK10, STK40, STN1, SUGCT, SULF1, SVIL, SWT1, SYCE1L, SYNC, SYTL5, TCEA2,
TGFBI, TIMM8B, TIMP3, TMC4, TMEM198, TMEM255B, TMEM86A, TNFRSF10A, TNFRSF10B, TNFRSF10C, TNFRSF10D, TNFRSF14, TNRC6A, TOM1, TP53INP1, TP53INP2, TPGS1, TPRG1L, TRAPPC6A, TRIAP1, TTC14, TTLL1, TUSC2, TXNDC17, TXNIP,
UBTD1, ULK1, UQCC6, USP51, VAMP5, VANGL2, VAV3, VRK3, VWCE, WBP1L, WDR81, WNT7B, WNT9A, YPEL3, ZBTB20, ZCCHC24, ZEB1, ZFYVE1, ZMAT5, ZNF117, ZNF385A, ZNF490, ZNF503, ZNF524, ZNF580,
ZNF595, ZNF606, ZNF708, ZNF716, ZNF718, ZNF726, ZNF728, ZNF732, ZNF821, ZNF880, ZNF90, ZNFX1, ZSWIM3, ZSWIM4, ZSWIM7, ZSWIM8

Study: PMC9338292
